TNFAIP3 (Homo sapiens): relations recorded in curated interaction databases

TNFAIP3 interacts with A2ML1 (BioGRID) [PMID 33961781]; ACSL4 (BioGRID) [PMID 31160087, 35280420]; AFM (IntAct/BioGRID) [PMID 30561431]; AIDA (IntAct/BioGRID) [PMID 28514442, 33961781]; AKT1 (BioGRID) [PMID 36411371]; ALDH9A1 (BioGRID) [PMID 19615732]; ANKRD13A (BioGRID) [PMID 34839354]; ANKRD13D (IntAct/BioGRID) [PMID 28514442, 33961781, 34839354]; APEX1 (BIND/BioGRID) [PMID 15674341, 28986522]; ARIH1 (IntAct/BioGRID) [PMID 28514442, 33961781]; ARRDC3 (IntAct/BioGRID) [PMID 25416956, 32296183]; ART4 (IntAct) [PMID 30561431]; ATF2 (BIND) [PMID 15546613]; ATP2A2 (BioGRID) [PMID 34839354]; AURKA (BioGRID) [PMID 33669244]; AXIN1 (BioGRID) [PMID 23671587]; AZI2 (IntAct/BioGRID) [PMID 30561431]; BCL10 (BioGRID) [PMID 35099607]; BECN1 (BioGRID) [PMID 20501938]; BIRC2 (IntAct/BioGRID) [PMID 24008839, 30561431, 32015333, 33961781]; BIRC3 (BioGRID) [PMID 24008839]; CALCOCO2 (IntAct/BioGRID) [PMID 30561431, 33545068, 34839354]; CARD11 (BioGRID) [PMID 35099607]; CASP8 (IntAct/DIP/BioGRID) [PMID 19060883, 20448643, 26437781, 28574503]; CCDC50 (BioGRID/HPRD) [PMID 18029035].
TNFAIP3 interacts with CCDC90B (BioGRID) [PMID 34839354]; CEBPB (BioGRID) [PMID 31471107]; CHUK (BioGRID/HPRD) [PMID 11594795]; CLEC4G (BioGRID) [PMID 34839354]; CNKSR2 (BioGRID) [PMID 19615732]; COL1A1 (BioGRID) [PMID 34839354]; CTNNB1 (BIND/BioGRID) [PMID 15735679, 30323974]; CUL3 (BioGRID) [PMID 28574503, 35563538]; DDX5 (BIND) [PMID 15660129]; DEPTOR (BioGRID) [PMID 29940800]; DIPK2A (IntAct/BioGRID) [PMID 30561431]; E2F1 (BIND) [PMID 11799066, 11799067]; E2F4 (BIND) [PMID 11799066, 11799067, 15525513, 15782160]; ELAVL1 (BioGRID) [PMID 23901138]; EP300 (BIND) [PMID 11314031]; FABP4 (BioGRID) [PMID 34839354]; FADD (IntAct/DIP/BioGRID) [PMID 19060883, 20448643, 26437781, 30561431]; FBXO3 (BioGRID) [PMID 19615732]; FZD7 (IntAct/BioGRID) [PMID 30561431]; G3BP1 (IntAct/BioGRID) [PMID 30561431]; GALNT1 (IntAct/BioGRID) [PMID 30561431]; GAS8 (IntAct/BioGRID) [PMID 32296183]; GIT2 (BioGRID) [PMID 21988832]; GLDC (BioGRID) [PMID 19615732]; GNAI2 (BioGRID) [PMID 34839354].
TNFAIP3 interacts with GRN (BioGRID) [PMID 31585000]; GSK3B (BioGRID) [PMID 31471107, 34729304]; GSTO1 (BioGRID) [PMID 36129143]; H4C1 (BIND) [PMID 15688035]; H4C11 (BIND) [PMID 15688035]; H4C12 (BIND) [PMID 15688035]; H4C13 (BIND) [PMID 15688035]; H4C14 (BIND) [PMID 15688035]; H4C15 (BIND) [PMID 15688035]; H4C16 (BIND) [PMID 15688035]; H4C2 (BIND) [PMID 15688035]; H4C3 (BIND) [PMID 15688035]; H4C4 (BIND) [PMID 15688035]; H4C5 (BIND) [PMID 15688035]; H4C6 (BIND) [PMID 15688035]; H4C8 (BIND) [PMID 15688035]; H4C9 (BIND) [PMID 15688035]; HABP2 (IntAct/BioGRID) [PMID 30561431]; HAL (BioGRID) [PMID 33961781]; HDAC1 (BIND) [PMID 15674334]; HSP90AA1 (BioGRID) [PMID 22939624]; HSP90AB1 (IntAct) [PMID 22939624]; IKBKB (IntAct/DIP/BioGRID/HPRD) [PMID 11594795, 21220427, 26649818]; IKBKE (BioGRID) [PMID 15661910, 21885437]; IKBKG (IntAct/BioGRID/HPRD) [PMID 10755617, 11389905, 21988832, 22099304, 23032186, 26802121 and 3 more].
TNFAIP3 interacts with IRAK1 (BioGRID) [PMID 21220427]; IRAK2 (BioGRID) [PMID 21220427]; IRF7 (BioGRID) [PMID 20392859]; ITCH (BioGRID) [PMID 34454289]; JUN (BIND) [PMID 15546613]; KCTD10 (IntAct/BioGRID) [PMID 28514442, 33961781]; KDM5A (BIND) [PMID 15949438]; KIF11 (BioGRID) [PMID 19615732]; KIF5C (IntAct/BioGRID) [PMID 30561431]; KLK7 (BioGRID) [PMID 33961781]; KRR1 (IntAct) [PMID 19131965]; LAMP1 (BioGRID) [PMID 18329387]; LAPTM5 (BIND/IntAct/BioGRID/HPRD) [PMID 15231748, 22733818]; LNX1 (IntAct/BioGRID) [PMID 32296183]; LRRC47 (BioGRID) [PMID 19615732]; LRRC69 (IntAct/BioGRID) [PMID 30561431]; MALT1 (BioGRID) [PMID 24491438]; MAP3K5 (BioGRID) [PMID 20448643, 29227477]; MCM6 (BioGRID) [PMID 19615732]; MED1 (BIND) [PMID 15989967]; MED21 (BIND) [PMID 15989967]; MITF (BIND) [PMID 15716956]; MMAB (BioGRID) [PMID 33961781]; MTOR (BioGRID) [PMID 26043155, 29940800, 36411371]; MYC (BIND) [PMID 15856024].
TNFAIP3 interacts with MYH11 (IntAct/BioGRID) [PMID 30561431]; NDUFS1 (BioGRID) [PMID 19615732]; NEDD4L (IntAct/BioGRID) [PMID 28514442, 33961781]; NEK7 (BioGRID) [PMID 31471107]; NFKB1 (BioGRID) [PMID 28923245]; NFKB2 (BioGRID) [PMID 24008839]; NOD2 (BioGRID) [PMID 26670046]; NXF1 (BioGRID) [PMID 22658674]; OCLN (BioGRID) [PMID 22031828]; OPTN (IntAct/BioGRID) [PMID 30561431]; OTUD5 (IntAct/BioGRID) [PMID 28514442, 33961781]; PAX3 (BIND) [PMID 15688035]; PCBP1 (BioGRID) [PMID 34839354]; PCDHB5 (IntAct/BioGRID) [PMID 28514442, 33961781]; PCSK5 (IntAct/BioGRID) [PMID 30561431]; PELI1 (BioGRID) [PMID 29720226]; PFKL (BioGRID) [PMID 32015333]; PIBF1 (BioGRID) [PMID 32296183]; PLAAT4 (BioGRID) [PMID 16306043]; PLEKHB2 (IntAct/BioGRID) [PMID 30561431]; POLR2A (BIND) [PMID 15899964]; POLRMT (BIND) [PMID 16079853]; PPARGC1A (BioGRID) [PMID 29678181]; PPP2R1B (BioGRID) [PMID 19615732]; PPP6R3 (BioGRID) [PMID 19615732].
TNFAIP3 interacts with PREP (IntAct) [PMID 30561431]; PRP4K (BioGRID) [PMID 31471107]; PSMA7 (BioGRID) [PMID 34839354]; RAD23A (IntAct/BioGRID) [PMID 32296183]; RB1 (BIND) [PMID 15716956, 15949438]; RBCK1 (IntAct/BioGRID) [PMID 23032186, 23105109]; RBL2 (BIND) [PMID 15525513, 15949438]; RCC2 (IntAct/BioGRID) [PMID 30561431]; RHOBTB1 (BIND) [PMID 15949438]; RICTOR (BioGRID) [PMID 36411371]; RIOK1 (BioGRID) [PMID 31471107]; RIOK2 (BioGRID) [PMID 31471107]; RIPK1 (BIND/IntAct/DIP/BioGRID/HPRD) [PMID 15258597, 18246070, 19060883, 19131965, 22585859, 29274253 and 2 more]; RIPK4 (BioGRID) [PMID 29718933]; RLIM (BioGRID) [PMID 23105109]; RNF11 (BIND/IntAct/BioGRID/HPRD) [PMID 15231748, 19131965, 22507528, 23018911]; RNF114 (IntAct/BioGRID) [PMID 25165885, 28514442, 33961781]; RNF14 (BioGRID) [PMID 23105109]; RNF166 (IntAct/BioGRID) [PMID 28514442, 33961781]; RNF168 (BioGRID) [PMID 29233925]; RNF216 (IntAct/BioGRID) [PMID 32296183]; RNF31 (IntAct/BioGRID) [PMID 23032186, 23032187, 27545878, 30561431, 34416243]; RNF5 (BioGRID) [PMID 23105109]; RNH1 (BioGRID) [PMID 19615732]; RPS15 (BioGRID) [PMID 34839354].
TNFAIP3 interacts with RPS20 (BioGRID) [PMID 34839354]; RPS27A (DIP/BioGRID) [PMID 26649818, 34839354]; S1PR2 (IntAct/BioGRID) [PMID 30561431]; SDK2 (IntAct/BioGRID) [PMID 30561431]; SEPSECS (IntAct/BioGRID) [PMID 30561431]; SERPINA12 (BioGRID) [PMID 33961781]; SFN (IntAct) [PMID 36931259]; SHARPIN (IntAct/BioGRID) [PMID 23032186, 30561431]; SHKBP1 (IntAct/BioGRID) [PMID 28514442, 33961781]; SLC26A2 (IntAct/BioGRID) [PMID 30561431]; SLC7A11 (BioGRID) [PMID 35280420]; SMAD6 (BioGRID) [PMID 29720226]; SMARCA4 (BIND) [PMID 15780937]; SNAI1 (BioGRID) [PMID 28892081]; SP1 (BIND) [PMID 11314031, 15674334]; SP3 (BIND) [PMID 11314031]; SQSTM1 (BioGRID) [PMID 28574503, 33545068]; SRC (IntAct/BioGRID) [PMID 28514442, 33961781]; STAT1 (IntAct/BioGRID) [PMID 30561431]; STAT3 (BioGRID) [PMID 31958753]; STK24 (BioGRID) [PMID 31471107]; TAF1 (BIND) [PMID 15899964]; TAF4B (BIND) [PMID 15601843]; TANK (IntAct/BioGRID) [PMID 30561431]; TAOK2 (BioGRID) [PMID 31471107].
TNFAIP3 interacts with TAX1BP1 (IntAct/BioGRID/HPRD) [PMID 10435631, 11389905, 23018911, 28514442, 30561431, 32296183 and 2 more]; TBC1D24 (IntAct/BioGRID) [PMID 28514442, 33961781]; TBK1 (IntAct/BioGRID) [PMID 15661910, 19615732, 21885437, 30561431]; TGM1 (BioGRID) [PMID 33961781]; TICAM1 (BIND/IntAct/BioGRID/HPRD) [PMID 15474016]; TIFA (BioGRID) [PMID 35089437]; TLR9 (BioGRID) [PMID 30277474]; TMEM276 (BioGRID) [PMID 33961781]; TNF (IntAct/BioGRID) [PMID 22099304, 23032186, 23032187, 25911380, 26670046, 27307491 and 5 more]; TNFRSF10A (BioGRID) [PMID 29274253]; TNFRSF10B (BioGRID) [PMID 22585859]; TNFRSF1A (IntAct/BioGRID) [PMID 20448643, 24098568, 26802121, 30420664, 30561431, 31406107 and 1 more]; TNFSF10 (BioGRID) [PMID 22585859]; TNIP1 (IntAct/BioGRID/HPRD) [PMID 10385526, 11389905, 12586352, 18029035, 21988832, 25165885 and 6 more]; TNIP2 (IntAct/BioGRID/HPRD) [PMID 11389905, 11390377, 15169888, 18029035, 21266526, 30561431]; TNIP3 (IntAct/BioGRID) [PMID 17088249, 25416956, 32599618]; TOP3B (BioGRID) [PMID 35748872]; TP53 (BIND/BioGRID) [PMID 15660129, 15674334, 15856012, 15989967, 16009130, 23471665 and 1 more]; TP63 (BIND) [PMID 15856012]; TP73 (BIND) [PMID 15856012, 15893728]; TRADD (IntAct/BioGRID) [PMID 30561431]; TRAF1 (BioGRID/HPRD) [PMID 8692885, 9928991, 25996949]; TRAF2 (IntAct/BioGRID/HPRD) [PMID 8692885, 10544141, 24008839, 25416956, 30561431, 31515488 and 2 more]; TRAF6 (IntAct/BioGRID/HPRD) [PMID 9928991, 11463333, 15334086, 18164316, 20622874, 21220427 and 8 more]; TRIB3 (BioGRID) [PMID 34729304].
TNFAIP3 interacts with TRIM2 (BioGRID) [PMID 23105109]; TRIM23 (IntAct/BioGRID) [PMID 25416956, 32296183]; TRIM3 (BioGRID) [PMID 23105109]; TRIM5 (BioGRID) [PMID 23105109]; TRIM67 (BioGRID) [PMID 36215168]; TRIM8 (BioGRID) [PMID 23105109]; TTR (IntAct/BioGRID) [PMID 30561431]; UBA52 (DIP/BioGRID) [PMID 26649818, 34839354]; UBB (IntAct/DIP/BioGRID) [PMID 26649818, 28514442, 33961781, 34839354]; UBC (IntAct/DIP/BioGRID) [PMID 14748687, 15334086, 17961127, 18029035, 19285159, 19373254 and 9 more]; UBE2D1 (BioGRID) [PMID 15258597, 28892081]; UBE2I (BioGRID) [PMID 34839354]; UBE2N (BioGRID) [PMID 15258597]; UBQLN1 (BioGRID) [PMID 34839354]; UBXN6 (BioGRID) [PMID 34839354]; VEPH1 (BioGRID) [PMID 33961781]; VIRMA (BioGRID) [PMID 29507755]; VRK1 (BioGRID) [PMID 28927264]; WNK1 (IntAct) [PMID 20936779]; YWHAB (BioGRID/HPRD) [PMID 8702721, 18029035, 19615732]; YWHAE (IntAct/BioGRID/HPRD) [PMID 8702721, 21988832, 36931259]; YWHAG (IntAct/BioGRID/HPRD) [PMID 8702721, 20936779, 36931259]; YWHAH (IntAct/BioGRID/HPRD) [PMID 8702721, 9299557, 19615732, 36931259]; YWHAQ (BioGRID) [PMID 25165885]; YWHAZ (BioGRID/HPRD) [PMID 8702721, 9299557, 20936779, 21988832].
TNFAIP3 interacts with ZBTB17 (BIND) [PMID 15856024, 16142238]; ZFAND5 (BIND/HPRD) [PMID 14754897]; ZFTRAF1 (BioGRID) [PMID 33961781]; ZNF251 (BioGRID) [PMID 34839354].